Disease: congenital myasthenic syndrome 5
Species: Homo sapiens
Database: Rat Genome Database disease ontology annotations
Description: A congenital myasthenic syndrome characterized by autosomal recessive inheritance of a defect within the synapse at the neuromuscular junction resulting in prolonged synaptic currents and action potentials that has material basis in homozygous or compound heterozygous mutation in the COLQ gene on chromosome 3p25.
Identifier: DOID:0110667
Synonyms: CMS1C; CMS5; CMS Ic; COLQ-RELATED DISORDER; congenital myasthenic syndrome, Engel type; congenital myasthenic syndrome type Ic
Parent terms: is a autosomal recessive disease; is a congenital myasthenic syndrome
Evidence codes: EXP inferred from experiment; IAGP association of genotype and phenotype; ISO sequence orthology; ISS sequence or structural similarity

Genes annotated directly (2):
- COLQ (collagen like tail subunit of asymmetric acetylcholinesterase): EXP from CTD PMID:22981737; IAGP from ClinVar; IAGP from OMIM; 17 more
- HACL1 (2-hydroxyacyl-CoA lyase 1): ISO from OMIA PMID:25166616
